# regulation of store-operated calcium entry

Organism: Sus scrofa
Source: Gene Ontology annotations
Aspect: biological process
Evidence codes: IBA biological aspect of ancestor; IEA electronic annotation

Any process that modulates the frequency, rate or extent of store-operated calcium entry.

Genes annotated directly (5):
- CD84 (CD84 molecule): involved in, IEA
- SARAF (store-operated calcium entry associated regulatory factor): involved in, IEA; IBA
- EFHB (EF-hand domain family member B): involved in, IBA; IEA
- SLC8B1 (solute carrier family 8 member B1): involved in, IEA
- CASQ1 (calsequestrin 1): involved in, IEA

Genes annotated directly: involved in, IBA (4):
GRAMD2A, HOMER2, HOMER3, LOC100627175

Identifier: GO:2001256
Synonyms: regulation of capacitative calcium entry; regulation of SOCE; regulation of store-operated calcium import
Parent terms: is a regulation of calcium ion transport
Regulates: regulates store-operated calcium entry
